ZNF433 (zinc finger protein 433)
Homo sapiens, ChEA3 tissue library, colon

Content: genes co-expressed with the factor in samples of this tissue

Co-expressed genes (300):
AC073063.10, RPSAP74, RP11-676M6.1, RP11-25I15.1, RP11-242C24.2, CTD-2518G19.1, RNFT1P3, IMMTP1, RPL23AP12, AP000361.2, CBX3P8, BTF3P9, RP11-147I11.1, RP11-259P15.4, AL121578.5, RPL36P18, RAB1C, RP11-569A2.2, RPL35AP, RPS15AP3, KCTD9P2, PROKR1, RP11-275I14.2, RP11-643N23.2, RP11-554D15.2,
BCAS2P3, HMGB1P42, TXNP3, COXFA4P2, RP11-64C12.9, RARRES2P7, IGKV2D-38, RPLP0P11, RP11-485C11.1, RPL30P3, AC104843.4, RP11-158O16.1, RP11-304F15.5, RP11-441A11.1, RP11-306I1.1, EI24P1, RP11-452K20.1, RPL23AP95, SLC25A6P1, RP1-15D7.1, UBBP3, SEPHS1P4, VTA1P2, IGHV3-37, GAPDHP32,
CNN3P1, RPS8P6, PGAM1P2, UBE2NP1, RP11-415D17.1, RPL30P5, NAP1L4P3, KB-1517D11.2, RP11-416L21.1, RP11-341D18.2, NT5C1B-RDH14, RPSAP40, RPL10AP5, HNRNPA1P69, RP11-429H5.1, CTD-2651C21.3, GS1-590J6.2, BTF3P15, RPL21P41, GK2, CDK5P1, HMGB1P27, SEPHS1P7, RPS10P20, RPS26P43,
PRELID1P2, RPL17P49, AC104306.1, RP11-359H18.2, PRSS3P5, RP11-280O24.3, RP11-432F4.2, RPS26P52, RP11-478B9.3, MKI67P1, RP5-827C21.1, AC055733.1, RP11-215D10.1, ATP6V0E1P2, RP11-4K3__A.3, AMD1P1, RP11-1212A22.7, ZIK1, RP11-157D18.2, RP11-558O12.1, EEF1B2P4, CDC42P5, AC068831.17, RPL36AP43, RP11-449L13.2,
TPT1P8, CHCHD2P11, PRKAR1AP1, RP11-413E6.11, EIF4A1P7, CTD-2325K12.1, KCNQ3, RP11-11M20.2, RP11-959F10.5, NUTF2P2, YIPF7, KCTD9P5, RPL12P10, RP4-604A21.1, ZNF725P, AQP7P1, VPS26AP1, SDHCP2, KB-1562D12.3, CTB-134H23.2, TIMM8AP1, RP11-58A11.2, RPL12P21, CTD-2514C3.1, SUPT20HL1,
AC003080.4, RP11-747H12.5, RPL7AP25, SNX19P3, TRAV13-2, IGKV1OR1-1, RPL35P2, CCT7P2, RP11-925D8.1, RPL7AP26, RP11-681N23.1, PTGES3P2, RRM2P3, RP11-33A14.3, RP11-501C14.9, AC094019.4, RPS26P13, RP11-307L3.2, RP11-319C21.1, RP11-479O9.3, RPL19P1, AC019097.7, IGKV1OR2-118, RPL17P41, SEPTIN7P1,
TPT1P12, CLCNKB, GS1-531I17.3, RP3-334F4.2, RP13-444K19.1, RP11-198M15.1, RP3-340B19.2, RP11-307F22.2, NHP2P1, RP5-837J1.1, KLF7P1, RPS20P2, RP11-321A17.3, FTOP1, ABC13-47656900H15.1, CXADRP3, RP11-692C23.1, HMGB1P29, RP1-13D10.5, SKA2P1, FP325317.1, RP11-83M16.3, NMD3P1, HNRNPA1P27, ATP5F1AP1,
RP11-144C15.1, HNRNPA1P42, IGHV3-52, AC090804.1, AC015977.5, VDAC2P1, RP11-244J10.1, RP1-95L4.3, CTC-431G16.3, PPIAP10, RP11-438P9.2, RPL21P107, CTA-268H5.9, RP11-147K6.2, PDHA2, CLCNKA, RP11-373E16.1, CYP3A7-CYP3A51P, RPL7AP4, AC025750.5, RP11-244N20.7, AC007163.1, RPSAP29, CTD-2102P23.1, RP3-336K20__B.2,
TAC3, CCER2, HNRNPA1P5, PHB1P11, RPS3AP41, RP11-215P8.1, RPL21P24, PRMT1P1, OR52P1, ADAM5, CTD-2049O17.1, NT5C1B, SLC25A38P1, AP000568.2, RP5-1118D24.2, RP11-318I4.2, RPL21P4, GAPDHP41, ASIC2, AC007906.1, RPS20P10, RP4-641G12.4, ASNSP1, RPL34P31, MTX1LP,
RP11-807H22.6, RPL15P21, THG1L, GARIN2, RP11-603J24.7, TSACC, RPL34P23, RP11-12A20.4, RP11-297B17.2, EFHD1, RP11-463O9.1, RP11-64K12.1, HNRNPCL2, RPSAP42, RPL7P38, GLRXP3, RPL35P4, RPL7AP14, RPS3AP9, RPS15P9, AC005740.4, RPL21P1, RP11-91A18.1, RPL9P3, PKMP1,
RP11-216N21.1, RPL17P20, UQCRBP1, RPL19P18, RPL27AP8, CTD-2325A15.3, DNAJA1P1, RPL12P41, MTATP6P3, SKP1P1, RP11-544O24.2, RP11-863K10.4, H3P36, BTF3P4, OSTF1P1, RP11-7D5.2, BCAS2P1, RPS4XP17, RP1-292B18.1, RP11-302B13.1, RPS7P12, TUBB8P7, CALM2P3, RP1-263J7.2, RPL12P32,
RP11-553N16.1, TRIM62, AC105342.1, CORO7-PAM16, TLCD4-RWDD3, AC022182.2, RP11-12M9.3, RP11-435P24.2, MYLKP1, KRT18P21, CBX3P5, RP11-355O1.7, RPS27P23, KRT18P39, TXNP1, TPT1P5, RP11-343B5.1, AC007238.1, KRT18P42, RPL21P104, USP9YP3, MESTP3, RPS4XP21, PCDHB6, RP11-812E19.14
